Curated Gene Ontology annotations of one organism
Evidence codes: ISS sequence or structural similarity

glycerol metabolic process (biological process, GO:0006071)
- glpK (Glycerol kinase): involved in, ISS

glycerol kinase activity (molecular function, GO:0004370)
- glpK: enables, ISS

Organism: Methylorubrum extorquens CM4
